PMC4182888-12864 2014 6490 MOESM15 ESM.xlsx-down-mRNA-Unnamed 10
Homo sapiens, Enrichr library Rummagene signatures

Study: PMC4182888
Set type: gene sets mined from supplementary tables of open-access papers
Resource: https://rummagene.com/

Labelled down (375):
PDZK1P1 SLC20A2 ZNF608 MTMR1 GFOD1 NSD2 SIT1 NFATC2 TMEM181 ABCB1 NXPH4 AK3 PDE4DIP RORB EBF1 TAF6 CDCA7L ATR UGCG ZC3H12D SETD2 ABLIM1 PARP8 PITPNM2 STK17B
DHX36 PIGC PLAG1 AMIGO1 BEND4 RPA3 ANAPC1 MAT2B SLC5A3 RAB14 DNAJB4 MTR MORN3 CLIP4 EIF2B5 TBC1D32 TMEM71 PPP2R5C USP53 BLNK AUTS2 DIS3 AKT3 KLRG1 CCDC66
MTAP ALG6 MTX2 BRCC3 CHRNA5 RAD52 NUP43 VPS13C MS4A1 ARHGAP5 FLYWCH1 ZNF420 HSP90AB1 WRN CEMIP2 KRABD5 IP6K2 IKZF5 SKIC3 SENP1 CNOT6L EPS15 ZNF248 NAP1L4 ANP32B
ZC3HAV1 SAMD3 USP48 NUP205 PCGF6 CEP68 TPRG1 SLAIN1 TXLNB MTO1 LARP4 CMC1 WDR33 OR10H2 FNBP1 CD99L2 RSBN1L THEMIS TIGIT TRAPPC10 AKAP9 IKZF1 NIPAL3 MGAT4A HSPD1
MICU3 BICDL1 CDKN1B NXNL2 WDR5B RPRD2 OR10H1 GLCCI1 CAMK1D HSPA4 SRPK1 FOXP1 MRPS25 SAMD12 NEK7 MMS19 DEPDC7 HEMK2 USP47 OR10H5 IKZF3 SLC22A17 PRPS1 CMSS1 MTM1
RORA NSA2 MRPL32 MAGED2 BRWD1 RFFL MED23 SP140 CCAR1 DDRGK1 MALSU1 TGFBR2 SPRY1 NDC1 DNAJA4 LAYN SACM1L SGPP2 SSH2 ARHGEF3 RBM12B DDX31 RLN2 AMIGO2 MSL3
ATM USP45 OGT ABCA5 CCDC186 KLHL9 FAM3C AIG1 SFMBT1 CEP290 ARAP2 ELOVL4 EOMES NUDT9 GSE1 SYNRG ANP32E RLN1 MCOLN2 XKR6 LEPROTL1 RIC3 ZBTB10 CACYBP PRKACB
RFX7 PTPRK COMMD3 OTUD7A SP140L CDK8 NAA25 OTUD4 ICOS SPIN4 STK4 SLC3A1 MYO6 TMEM132A CEP85L TUT4 ZNF780A ZFP42 PITPNC1 PLEKHA2 RADX SYTL2 TXK CEP78 PM20D2
CHIC1 INPP5D RYK NECTIN3 USP9Y STIM2 HNRNPA3 PTPN22 MAP4 IL7R PLEKHA1 TGDS FOXJ3 DOCK9 STAT4 PDE7A ATXN7L1 UGT8 ANKRD13C CD28 TMA16 BMI1 IDE GTPBP8 ZNF780B
FLVCR1 MIER1 DYNLT3 CRBN IGF1R TRO OTUD7B NMT2 GFI1 AFDN AKAP5 ZEB1 PTPRC OTUD3 MAP3K9 ABL2 MPHOSPH9 CDC7 PPFIBP2 ELAPOR2 KLHL6 MIA3 TBC1D2B LNPEP CASD1
METTL14 WIPF1 ARID1B TNRC6B PAWR CFAP97 GSTM2 SLF1 JAK3 RHPN2 FHIP2A CDC14A WHAMM PIK3CA LMNB1 GALNT3 RHPN2P1 ADD2 COMMD3-BMI1 HACE1 SLC18B1 RBL2 ST3GAL5 TMEM63A MAPK8
TC2N SLC25A12 ZSCAN18 TRAF5 EPHA4 GCC2 NSD1 XCL1 CEP97 PDE4D KDM5D FGF9 SLAMF1 PHF6 TBL1XR1 ZNF507 ANK3 PTPRB KIF3A SGTB SLC26A11 MAN1C1 DTNBP1 TMEM106B EMB
HABP4 NKTR MEN1 ABCE1 CAMK2D GALC N4BP2L1 TBC1D8B BRF1 DOP1A INPP4A IL18R1 ARHGEF7 PDHA1 EHMT1 PTBP2 PSME4 ATOSA DPY19L4 SLC7A6 CLEC2D RPEL1 MLLT3 PDZK1 CAMK4
ODF2L TAF8 PLCXD2 ATP2B4 KIF21A TTC14 SCYL3 TCF7 RIF1 FBXO3 TRAF1 TLK1 FAM221A BMAL1 GPRASP1 PAIP2B TNFRSF13B RASGRP1 HBS1L DGKE TRIM52 ATRX CSTF3 RIPOR2 CNR1
USP20 IKZF2 NKD1 ATAD1 IL23R CDC42SE2 ZNF48 KCNA3 XCL2 INVS GKAP1 KLF6 TPD52 RP9 OVGP1 MID2 PERP HSP90AB3P JADE2 ZSCAN25 SF3B3 PRPF39 CAMK2N1 CLCC1 RPE
